Disease: Hypokalemia
Species: Homo sapiens
Database: DisGeNET, all sources
UMLS: C0020621
Class: Finding

Score 0.3 or more (7):
NR3C1, ADRB2, AGT, INS, NPPB, POMC, SST

Score 0.1 to 0.3 (53):
ANK2, ATP1A1, FXYD2, BMPR1A, CACNA1D, CACNA1S, CALM1, CALM2, CAV3, CLCN2, CLCNKA, CLCNKB, COL3A1, CTNS, CYP11B1, CYP11B2, CYP17A1, SLC26A3, HMBS, HSD11B2, KCNE1, KCNH2, KCNJ1, KCNJ2, KCNJ5,
KCNJ10, KCNQ1, SMAD4, OCRL, SCN4A, SCN4B, SCN5A, SCN10A, SCNN1A, SCNN1B, SCNN1G, SLC2A2, SLC4A1, SLC12A1, SLC12A3, SNTA1, TP53, BSND, AIP, CLDN10, USP8, NOS1AP, KCNE2, AKAP9, TRDN,
MAGED2, CDH23, KCNJ18

Score below 0.1, mostly text-mined (1):
SLC26A7
